CYPROTERONE ACETATE
Homo sapiens, DSigDB

Evidence: PubChem bioassay activity

Targets (9):
- TDP1 (tyrosyl-DNA phosphodiesterase 1): Potency 14.581 uM; Potency 20.5962 uM
- CYP19A1 (cytochrome P450 family 19 subfamily A member 1): Potency 54.4273 uM
- AR (androgen receptor): Potency 0.9679 uM; Ratio Potency (uM) 1.05507 uM; Ratio Potency (uM) 1.27825 uM; Ratio Potency (uM) 1.5089 uM
- NR1H4 (nuclear receptor subfamily 1 group H member 4): Potency 29.847 uM
- NFE2L2 (NFE2 like bZIP transcription factor 2): Ratio Potency (uM) 24.3118 uM; Ratio Potency (uM) 27.306 uM; Potency 30.6379 uM; Potency 42.1632 uM
- DRD2 (dopamine receptor D2)
- DRD3 (dopamine receptor D3)
- ESR1 (estrogen receptor 1): Potency 48.9722 uM; Ratio Potency (uM) 61.6524 uM
- NR3C1 (nuclear receptor subfamily 3 group C member 1): Potency 0.0616 uM; Potency 3.1623 uM
